# NONHSAG039347

Organism: Homo sapiens
Source: miEAA, NPInter precursor

microRNAs (2):
- hsa-mir-107
- hsa-mir-6807
